GO term: CD4-positive, CD25-positive, alpha-beta regulatory T cell lineage commitment
Species: Canis lupus familiaris
Database: Gene Ontology annotations
Description: The process in which a CD4-positive, alpha-beta T cell becomes committed to becoming a CD4-positive, CD25-positive, alpha-beta regulatory T cell.
Identifier: GO:0002362
Synonyms: CD4-positive, CD25-positive, alpha-beta regulatory T lymphocyte lineage commitment; CD4-positive, CD25-positive, alpha-beta regulatory T-cell lineage commitment; CD4-positive, CD25-positive, alpha-beta regulatory T-lymphocyte lineage commitment
Parent terms: is a CD4-positive, alpha-beta T cell lineage commitment; part of CD4-positive, CD25-positive, alpha-beta regulatory T cell differentiation
Aspect: biological process
Evidence codes: IEA electronic annotation

Genes annotated directly (1):
- TOX (thymocyte selection associated high mobility group box): involved in, IEA
